Organism: Homo sapiens
Source: ChEA3, Enrichr query co-occurrence library
Content: the 300 genes that most often appear with the factor in gene lists submitted for enrichment analysis

Co-occurring genes (298):
NCOA3 PXDN BHLHE40 HHAT HOOK2 CTDSP2 TRAF3 PDPK1 NCOR2 ITM2C DDIT4 EGR1 ZMIZ1 RERE MRTFA PKN1 KLF6 FOSL2 SRCAP LRIG1 TNS1 ARID5B BTG2 JUN AHNAK
IGF1R ARID1A TXNIP POLR1G ZFP36L1 KLF13 PIK3R1 CDKN1A MYH9 HOOK1 DUSP12 FOS ZFHX3 FLNB SH3PXD2A DDR2 NFAT5 WNK1 SLC7A5 MKNK2 THBS1 PGAP3 NOTCH1 BCL9L IRS2
SPEN AGO2 ZFP36L2 MYC FOXO3 RHOB NFIC PLEC SMAD3 AFF1 CHD6 DLEC1 DUSP6 FOXP1 FKBP5 KMT2A KDM6B HIPK2 FASN TRIO GSE1 PTP4A3 TNRC6B C1D PIGU
CELSR1 TEAD1 NFIX MELTF AKAP13 PFKFB3 KMT2C DPYSL2 RREB1 KLF9 AURKB FOXK1 IRF2BP2 MEF2D CCND1 LPP BAZ2A CREBBP DST NDRG1 SORL1 TSC22D3 SLC38A2 SOX4 ZFP36
PLPPR3 GADD45B ETS1 SMIM29 JUNB KLF4 SRRM2 CEMIP2 PLXNA2 ABCA1 ERRFI1 CREB3L2 MACF1 NAV1 GLUL PRKCSH RUNX1 PRRC2B FOXO1 ANKRD11 HIVEP2 TNRC18 ABHD2 KLF10 ETS2
NELL2 CHD7 TPM1 DNPEP NOTCH2 NFIA SGK1 TCF7L2 IQSEC1 MED13L TLE3 ATP2B4 EP300 PLXND1 MPRIP EPAS1 ZBTB16 LONP1 STAT3 CDK6 TET3 TNS3 ATXN1 TSC22D1 CCND2
PMEPA1 SMAD7 ABLIM1 MYO10 LPIN1 FN1 VEGFA SPTBN1 MGLL FNDC3B BCL2L11 WASF2 CUX1 TTYH3 ETV6 SLC6A6 GRN PRNP SOCS3 PKM BTG1 DNMT3A BCL6 ACTN1 MAP3K1
KLF7 BCL9 VCL MCL1 HSPG2 KIF1B TGFBR3 HECA PLXNA1 SSH2 CHD9 YPEL2 ULK1 ARID1B KMT2B PITRM1 ZMYND8 GNPDA1 RNASE12 JARID2 ELK3 CLIC4 ST3GAL1 FEM1C SLC38A1
UBR4 JUP TRIB1 BCL7A SETD1B NAV2 ANK1 SORT1 BACH2 DOT1L ARRDC3 VIM SIK1 HEG1 IGF2R CD44 NFIB AUTS2 ECE1 ITGA6 NDST1 LAMC1 FBXO32 B4GALT1 KLF3
EFNA2 CIC ZEB2 BRD4 FURIN RORA ATF3 PTPRJ UTRN CITED2 LARP1 CEBPB MARCKSL1 SLC7A1 ZBTB20 IER3 SMG1 GSN FAT1 MAP4K4 LRRFIP1 LDLR CIRBP PBX1 ITPKB
ID3 HSPA8 IL6ST KLHL24 ATP2A2 NFKBIA NEDD4L DUSP5 GADD45A JUND TRAK1 BPTF ITPR3 NRP1 H6PD MYLIP MIDN AKAP12 CPEB4 APP HIF1A KHSRP TFRC RARA HELZ
POLR2A NR4A1 SSH1 CCNG2 HSPB1 ID2 LFNG ATP11A TNFAIP3 PTPRF FADS1 FLNA TGFBR2 HIVEP1 SVIL NR3C1 PTPN14 LENG8 TGFBI RGS2 JADE2 PKD1 TINAGL1

Transcription factor: MLXIP (MLX interacting protein)
